Drugs and their targets in the Therapeutic Target Database (DSigDB)
Organism: Homo sapiens
Each line gives the genes, then the name.

inhibitor of ITGB1, ITGAV, ITGB3 -> CHEMBL288493
inhibitor of ITGB2, ITGAL -> CHEMBL214529
inhibitor of ITGB3 -> CHEMBL298655
inhibitor of ITGB3 -> CHEMBL606910
inhibitor of ITGB3 -> Lamifiban
inhibitor of ITGB3 -> Lotrafiban
inhibitor of ITGB3 -> FK-633
inhibitor of ITGB3 -> Elarofiban
inhibitor of ITGB3 -> CHEMBL57886
inhibitor of ITGB3 -> CHEMBL326492
inhibitor of ITGB3 -> CHEMBL331559
inhibitor of ITGB3 -> CHEMBL40502
inhibitor of ITGB3 -> Orbofiban
inhibitor of ITGB3 -> CHEMBL79294
inhibitor of ITGB3 -> Xemilofiban
inhibitor of ITGB3 -> CHEMBL18734
inhibitor of ITGB3 -> CHEMBL85094
inhibitor of ITGB3 -> CHEMBL118090
inhibitor of ITGB3 -> CHEMBL65617
inhibitor of ITGB3 -> CHEMBL65267
inhibitor of ITGB3 -> Gantofiban
inhibitor of ITGB3 -> CHEMBL78760
inhibitor of ITGB3 -> CHEMBL36326
inhibitor of ITGB3 -> CHEMBL421547
inhibitor of ITGB3 -> CHEMBL290497
inhibitor of ITGB3 -> CHEMBL96097
inhibitor of ITGB3 -> CHEMBL48371
inhibitor of ITGB3 -> UNII-0BN8UEO84E
inhibitor of ITGB3 -> CHEMBL32960
inhibitor of ITGB3 -> CHEMBL325687
inhibitor of ITGB3 -> Sibrafiban
inhibitor of ITGB3 -> CHEMBL117989
inhibitor of ITGB3 -> UNII-TN585Y92BI
inhibitor of ITGB3 -> CHEMBL117775
inhibitor of ITGB3 -> Roxifiban
antagonist of ITPR2, ITPR3, ITPR1; drug s of ITPR2, ITPR3, ITPR1 -> Nitroprusside
inhibitor of ITPR2, ITPR3, ITPR1 -> D-myo-Inositol 1,4,5-trisphosphate
inhibitor of ITPR2, ITPR3, ITPR1 -> 5'-Deoxy-5'-phenyladenophostin A
inhibitor of ITPR2, ITPR3, ITPR1 -> adenophostin a
drug s of JAK2 -> BMS-911543
